Organism: Homo sapiens
Source: Enrichr library Rare Diseases GeneRIF ARCHS4 Predictions
Set type: genes associated with a disease
Resource: https://www.ncbi.nlm.nih.gov/gene/about-generif

Genes (200):
A1CF, A2M, AADAC, ABCC2, ABCC6, ABCG5, ABCG8, ACO1, ACOX1, ACOX2, ACSL4, ACSM5, ACSS2, ACSS3, ADGRG6, ADH6, AGFG2, AGT, AGXT, AHSG, AKR1C4, ALB, ALDH3A2, ALDH4A1, AMBP,
ANG, ANO6, AOX1, APOA2, APOA5, APOB, APOC1, APOC2, APOC3, APOC4-APOC2, APOH, APOM, ARFGEF2, ASGR1, ASGR2, ATRN, BAAT, BHMT2, BPIFB2, C2, C2orf72, C3, C4A, C4B, C4BPA,
C4B_2, C5, C8A, C8B, CFB, CFI, COL27A1, CP, CPB2, CPD, CPN1, CYP2C18, CYP2C9, CYP4F12, CYP4F2, DHRS2, DUSP9, EHHADH, EML4, ENTPD5, EPHX1, F10, F11, F13B, F2,
F5, F7, FABP1, FGA, FGB, FGFR4, FGG, FGL1, FMO5, FNDC3B, FTCD, G6PC1, GJB1, GLUD1, GLYCTK, GPC3, H6PD, HAO1, HDLBP, HECTD1, HGD, HLF, HNF4A, HNMT, HP,
HPD, HPN, HPR, HPX, HYAL1, IGFBP1, IL13RA1, INHBC, ITIH1, ITIH2, ITIH3, ITIH4, KHNYN, KNG1, LRP5, MAN1A1, MAT1A, MBL2, MLXIPL, MST1, MST1P2, NOMO1, NOMO2, NOP9, NR0B2,
NR1H4, NR1I2, ORM1, ORM2, OTC, P4HB, PAH, PC, PCK1, PCK2, PCYT2, PDIA4, PDIA6, PIPOX, PLA2G12B, PLD1, PLG, POR, PROC, PRODH2, PROS1, RAB17, RBP4, RETSAT, RNF128,
RP11-404G16.2, RP11-407N17.3, RP11-903H12.5, RPS6KA3, RRBP1, SAA4, SEC16B, SEC23A, SELENOP, SEMA4G, SERPINA1, SERPINA11, SERPINA3, SERPINA4, SERPINA5, SERPINA7, SERPINC1, SERPIND1, SERPINF1, SERPINF2, SLC13A5, SLC22A7, SLC28A1, SLC2A2, SLC38A3,
SLC39A14, SLC39A5, SLC39A7, SLC5A9, SLCO1B1, SMLR1, SNTB1, SULT2A1, SURF4, TF, TGFBR3, TGOLN2, TJP2, TM4SF5, TMED5, TMEM181, TMEM37, TMT1A, UGGT1, UGT2A3, UGT2B10, UGT2B4, UGT2B7, VIL1, VTN

Gene set: Hypobetalipoproteinemia familial
